Disease: X-linked epilepsy with variable learning disabilities and behavior disorders
Species: Caenorhabditis elegans
Database: Alliance of Genome Resources disease annotations
Description: An epilepsy characterized by epilepsy with variable learning disabilities and behavioral disorders in some patients that has material basis in heterozygous or hemizygous mutation in the SYN1 gene on chromosome Xp11.3-p11.2.
Identifier: DOID:0112122
Synonyms: EPILX; EPILX1; X-linked bathing epilepsy; X-linked epilepsy 1 with variable learning disabilities and behavior disorders; X-linked epilepsy-learning disabilities-behavior disorders syndrome; X-linked epilepsy with reflex bathing seizures
Parent terms: is a Epilepsy, X-linked, with or without impaired intellectual development and dysmorphic features
Evidence codes: IEA electronic annotation

Associated genes (1):
- snn-1 (ATP-grasp domain-containing protein): implicated via orthology, IEA based on SYN1 (Hsa)
